central nervous system lymphoma
Mus musculus, Alliance of Genome Resources disease annotations

A hematologic cancer that has material basis in lymphoma located in central nervous system.

Identifier: DOID:3234
Synonyms: microglioma; PCNSL; primary central nervous system lymphoma; primary CNS lymphoma
Parent terms: is a lymphoma; is a central nervous system hematologic cancer
Evidence codes: IEA electronic annotation

Associated genes (4):
- Btk (Bruton agammaglobulinemia tyrosine kinase): implicated via orthology, IEA based on BTK (Hsa)
- Cd79b (CD79B antigen): implicated via orthology, IEA based on CD79B (Hsa)
- Il10 (interleukin 10): implicated via orthology, IEA based on IL10 (Hsa)
- Myd88 (myeloid differentiation primary response gene 88): implicated via orthology, IEA based on MYD88 (Hsa)
